Organism: Danio rerio
Source: ZFIN single-gene phenotypes, by affected structure or process
Aspect: biological process

Genes whose perturbation gives this phenotype (2):
- utp25 (UTP25 small subunit processor component): (disrupted) utp25<hi429Tg/hi429Tg> (AB) ZDB-PUB-170307-1; (disrupted) utp25<hi429Tg/hi429Tg>; zdf15Tg (AB) ZDB-PUB-170307-1
- fscn1a (fascin actin-bundling protein 1a): (process quality) fscn1a<zd1011/zd1011>; zdf15Tg ZDB-PUB-150122-3; (process quality) fscn1a<zd1011/zd1011> ZDB-PUB-150122-3

Further genes annotated to more specific terms (2):
ascl1a phox2bb

Phenotype: sympathetic nervous system development
The process whose specific outcome is the progression of the sympathetic nervous system over time, from its formation to the mature structure. The sympathetic nervous system is one of the two divisions of the vertebrate autonomic nervous system (the other being the parasympathetic nervous system). The sympathetic preganglionic neurons have their cell bodies in the thoracic and lumbar regions of the spinal cord and connect to the paravertebral chain of sympathetic ganglia. Innervate heart and blood vessels, sweat glands, viscera and the adrenal medulla. Most sympathetic neurons, but not all, use noradrenaline as a post-ganglionic neurotransmitter.
Identifier: GO:0048485
Parent terms: is a system development; is a animal gross anatomical part developmental process; part of autonomic nervous system development
Child terms with annotated genes: sympathetic ganglion development (2)
